Organism: Homo sapiens
Source: ChEA3 tissue library, lung
Content: genes co-expressed with the factor in samples of this tissue

Co-expressed genes (300):
ST13P21, RP11-815I22.1, RP11-640N20.1, AC144838.2, AP003385.2, SSU72P1, RPL23AP90, NUTF2P8, AC010894.4, RP3-466I7.1, RP1-161C16.1, RP11-263C16.2, AHCYP5, HLA-T, RPS3AP4, PRPF38AP2, AC068724.1, CTD-2158P22.4, RPL5P6, CTBP2P6, RP11-101K23.1, RP11-419N10.5, AC007395.4, PABPC1P10, SUMO2P3,
RP1-249H1.3, SCB-64M4.1, RP11-170N16.1, RP11-1217F2.22, TBC1D3JP, RPL17P25, CCT7P1, PRMT9, DDX50P2, AC009022.1, CTBP2P4, TIMM9P2, NPM1P17, HNRNPCP7, RPL5P25, TOX4P1, ACTL10, TOP3B, RP11-16E18.1, RBBP4P5, ZNF841, LSP1P3, HMGB1P19, RP5-862P8.3, ZNF30,
RPS5P2, RBBP4P4, ZNF676, ZNF807P, CH507-236L23.2, CH507-338C24.2, CTC-308K20.4, ZNF845, SEPTIN7P8, RNFT1P3, RPL21P13, RPSAP18, AC069282.6, SNRPEP3, KCNIP4, ZNF528, RP11-302B13.1, WARS1P1, ZNF671, UBA52P5, ZNF341, RP11-232L2.1, PES1P1, PIM2, TRBV25-1,
RP11-342M1.7, STIP1P3, USP15, TRAJ49, H3P12, PARP4P3, PTK2B, SLC7A5P1, QTGAL, TMED8, CEACAM1, CRLF3, GTPBP1, SNRPCP3, AACSP1, UNC93B3, RPL30P7, RP11-129B9.2, ZNF709, GPATCH3, AC079807.3, TDRD9, TUBB3P1, NEU3, DUSP8P5,
TXK, BTF3P10, NDOR1, SMC1B, TRBJ1-2, TEX15, CT45A8, RASL10A, PLK5, RP11-766H1.1, ZNF544, CTD-2561J22.1, VN2R19P, RHBDF2, ZNF773, ZNF525, INPP4A, AC002056.3, SFMBT1, CT45A9, CEP164, RDH13, RPL7AP26, CHKA, DDX18,
ANKRD20A19P, ZCCHC8, RNF113B, ZNF880, RP11-963H1.1, AP5Z1, IL24, RSL24D1P9, TMEM154, TCAM1P, CILP2, ZNF677, RP11-106J23.1, TRAJ45, RPL12P27, RP11-58A11.2, TUT1, RPL21P67, ZNF776, PARP16, ZBTB48, XRCC2, MOCS3, ZNF549, RP11-166B2.1,
SURF6, ZNF529, GRAMD4P7, DMBT1L1, ELL, IL12B, CGAS, PIGY, RBPJP6, ATP8B3, CT45A2, MAPKAPK3, RP11-646I19.1, ZNF681, RP11-561N12.2, KDM2A, ZNF702P, PRPF3, ZNF560, HDGFP1, PWP2, PRPF38A, ZNF559, CT83, LTO1,
GTF2IP13, CARS1, KLHDC4, ZNF276, UBQLN2, UBA52P8, TPM3P9, POLR1HASP, AC125232.1, FLAD1, RPL23AP55, DNTTIP2, MYL6P1, RPS6KB2, RRP7BP, XRCC3, AC079248.1, ZNF732, ZNF786, SIRT7, ABCC10, TPO, RP13-977J11.5, ZNFX1, TRGV5P,
CROCCP2, HNRNPC, ABCA11P, CLK3, TRBJ1-3, CTD-2560C21.1, RBM28, ZNF28, TTLL4, ZNF555, LRCH4, TTC24, ZSCAN18, CTC-398G3.6, ARRDC5, PITPNB, ZNF506, AP1G2, CTD-2245F17.3, MS4A4E, BNIP3P9, LETMD1, CTB-134H23.2, RPL13AP23, ADAM8,
AGBL3, RNF207, ZNF502, SCART1, SH2D3A, AC009060.2, SMYD4, ZNF418, DDX52, ZNF141, IL2, ZNF600, ZNF606, CDK10, DDX27, MYH15, ZNF83, ZNF10, RP1-159A19.3, FAM106A, FAF1, CCDC157, ZNF707, FNTA, NFKBIE,
CCDC93, ZNF540, ZNF610, MCPH1, RUNDC1, ZNF160, MORN1, CCDC91, DPF2, ATP6V0A2, WDR3, NDUFB8P2, ZNF551, ZNF224, TSSC2, TRGJ1, TRGJ2, TES, NDEL1, AAK1, AC109486.1, MED9, GTPBP10, ZNF229, ZNF737,
CHEK2, RPL23AP48, ACAD10, DUSP11, CEP128, DUS3L, TNFRSF18, ZNF7, SLC26A6, DHRS2, DBF4B, ERICH6, ZNF667, FRYL, PIGL, ZBTB25, RAB9A, RP11-220I1.4, DCAF1, MAMSTR, CALM1P1, IL18R1, TRIM4, CRYBB2P1, ZNF493

Transcription factor: ZNF274 (zinc finger protein 274)
